Organism: Caenorhabditis elegans
Source: WormEnrichr library GO Molecular Function AutoRIF Predicted zscore
Set type: genes predicted for the term from their co-expression with genes already linked to it

Genes (200):
aat-5, abts-3, acy-2, aex-3, aexr-3, amt-3, apt-9, arcp-1, arrd-17, arrd-6, avr-14, bug-1, C03H5.6, C26D10.6, C29H12.6, cab-1, cah-2, cah-6, cal-4, camt-1, ccb-1, cdka-1, cest-19, cha-1, cho-1,
ckr-2, clh-2, clip-1, cmk-1, cpna-5, daf-37, daf-5, dgk-1, dgk-3, dgk-5, DH11.5, dmsr-1, dmsr-8, dop-1, dop-2, dop-3, dop-5, drn-1, dyn-1, eat-4, egl-2, egl-21, exp-2, F10E7.9, F19C6.3,
F20A1.4, F20D6.8, F21D12.3, F28E10.1, F32B5.7, F54C9.7, F54E4.3, F54G2.1, flp-1, flp-9, fmil-1, frm-8, frpr-9, gar-1, gar-2, gbb-1, gbb-2, glb-24, glb-25, glc-3, glr-5, gpa-7, gpcp-1, H01G02.3, H10E21.5,
hif-1, ida-1, ilcr-1, inx-1, jip-1, jnk-1, K02F2.5, K05F1.6, K09E4.4, kcnl-1, kcnl-3, kin-1, kvs-3, lev-10, lgc-39, lgc-46, lgc-56, lgc-57, lgc-58, lge-1, lim-9, madd-4, marc-5, mec-1, mfsd-6,
mgl-3, mpz-1, nanp-1, nca-2, ncx-4, nep-11, nep-21, nep-26, nhr-1, nlp-13, nlp-14, nlp-18, nlp-8, npr-16, npr-18, npr-2, npr-3, npr-7, nrsn-1, nrx-1, nssp-70, olrn-1, pde-1, pde-3, pde-4,
pdf-1, pdfr-1, pghm-1, pitp-1, plc-1, pll-1, prhg-1, ptl-1, qui-1, rab-3, rbf-1, rga-6, rgs-6, rhgf-1, rimb-1, rpy-1, sad-1, sbt-1, seb-3, shk-1, shl-1, shw-1, sipa-1, slo-1, slo-2,
snt-1, snt-3, snt-4, sol-1, srsy-2, ssr-2, sue-1, sul-2, syd-1, T12A7.2, T28D6.5, tag-180, tax-6, tbc-16, tbc-8, tom-1, tpa-1, trk-1, trp-2, twk-17, twk-43, tyra-3, ubc-17, unc-1, unc-10,
unc-103, unc-104, unc-13, unc-14, unc-17, unc-18, unc-2, unc-25, unc-36, unc-41, unc-43, unc-58, unc-7, unc-77, unc-79, unc-80, unc-9, VM106R.1, W05H12.1, Y54G2A.26, Y73F8A.5, Y9C2UA.1, ZC581.9, zig-5, ZK265.7

Set: neuropeptide binding (GO:0042923)
